Organism: Homo sapiens
Source: DisGeNET, all sources
Class: Disease or Syndrome

Score below 0.1, mostly text-mined (18):
- HLA-DRB1 (major histocompatibility complex, class II, DR beta 1)
- RBM45 (RNA binding motif protein 45)
- ALB (albumin)
- ANG (angiogenin)
- APC (APC regulator of Wnt signaling pathway)
- ATM (ATM serine/threonine kinase)
- CALCR (calcitonin receptor)
- CALR (calreticulin)
- FGF1 (fibroblast growth factor 1)
- MTHFR (methylenetetrahydrofolate reductase)
- YBX1 (Y-box binding protein 1)
- ABCB1 (ATP binding cassette subfamily B member 1)
- SLC6A8 (solute carrier family 6 member 8)
- VEGFA (vascular endothelial growth factor A)
- TLR6 (toll like receptor 6)
- TBC1D9 (TBC1 domain family member 9)
- HEY2 (hes related family bHLH transcription factor with YRPW motif 2)
- PTPN22 (protein tyrosine phosphatase non-receptor type 22)

Disease: Proctitis
UMLS: C0033246
